Organism: Mus musculus
Source: DoRothEA, low-confidence levels D and E
Confidence scale: A (highest, curated) to E (lowest, predicted from motifs or co-expression)

Confidence D, positive mode of regulation (359):
Sipa1l3, Hivep3, Kazn, Atp2b1, Egln3, Galnt11, Stxbp5, Cntnap2, Pde4d, Pde7a, Cux2, Ppm1f, Trank1, Crppa, Ccdc138, Tead1, Mga, Nptx2, Gmds, Fto, Qrfp, Megf6, Scaper, Mettl8, Zfp644,
Zfp398, Zfp65, Fhad1, Tbcb, Rnf217, Arid1b, Cnih3, Scmh1, Rps6ka2, Lyzl1, Nfatc2, Zc3hav1, Mmel1, Large1, Sox6, Stag1, Wscd1, Sipa1l1, Cep83, Zfp110, Zfp746, Bach2, Sap130, Fancc, Spag16,
Tsku, Tpd52l1, Fam13a, Bcas3, Rslcan18, Zfp292, Zfp90, Acsf3, Svil, Agpat3, Pacrg, Obscn, Fbrsl1, Piezo1, Tmem18, Prkag2, Ppil2, Nat2, Hsd17b12, Prpf31, Scarf2, Tmbim4, Acbd6, Kdm3a, Atf7ip,
Gpc5, Smyd3, Edaradd, Rb1cc1, Mid1, Aldh1a2, Insr, Parp12, Galnt2, Hdac9, Kdm4b, Krabd3, Erc1, Galnt9, Brsk2, Lpcat1, Dmd, Zbtb21, Hdac4, Plagl1, Dnajb6, Zfp941, Ctbs, Vps13b, Pnpla7,
Abl1, Xxylt1, Cdyl, Zfp583, Zfp1, Sec14l1, Xrcc2, Zfyve28, Arhgap15, Tgfbr3, Arsg, Trappc9, Inpp5a, Kdm4c, Nup210, Pde10a, Snx9, Dtna, Cbx4, Lmf1, Agpat4, Dis3l2, Tmem131, Ror2, Kcnk1,
Dmrt3, Ccdc91, Ptk2, Pik3cd, Zfy2, Rho, Cdh23, Syne1, Gse1, Trim24, Fibcd1, Mbd5, Zfp780b, Tango2, Ube2d3, Pdk1, Arhgap26, Atf7ip2, Tbc1d14, Kcnt1, Pcbp3, Zfp62, Eya2, Acsbg2, Cbfa2t3,
Rapgef4, Zfy1, Acap3, Plcb1, Prkar2b, Kcnma1, Mad1l1, Dnaaf5, Slc19a1, Ehmt1, Nedd4l, Pld1, Qki, Nfia, Zdhhc14, Zfp953, Madcam1, Clcn4, Nkain2, Abcc1, Ncoa1, Zfp105, Igf2bp2, Lamc3, Ccny,
Rad51b, Apc, Sumo3, Notch3, Prkn, Col18a1, Dennd1a, Plec, Trio, Dlg1, Antxr2, Rfx2, Zfp69, Synj2, Gp1bb, Chst3, Adarb1, Ankmy1, Zfp457, Exoc4, Scarb1, Katnbl1, Zfp558, Zfp369, Fam184a,
Ptpn4, Cdc42bpa, Sectm1b, Zfp738, Mboat2, Lmbr1, Tusc3, Agps, Resf1, Mier2, Arvcf, Rpgr, Sdk1, Ctbp1, Zfp7, Eng, Shank2, Macrod2, Tlk1, Psd3, Dnajc1, Ksr2, Mbnl1, Fkbp5, Tbxas1,
Septin9, Bach1, Txnrd2, Gphn, Rabgap1l, Ski, Ncald, Bcor, Prex1, Fbxw11, Il1r1, Adamtsl1, Ptpn18, Asap1, Map3k4, Rere, Gorasp2, Pdxk, Gnaz, Bsg, Gins3, Foxk2, Dyrk1a, Rp1, Pdss2,
Per3, Fat1, Lztr1, Zfp12, Rptor, Ccdc170, Pard3b, Enah, Stx18, Ptprs, Zfp790, Tacc2, Magi1, Prkcz, Prkch, Cep85l, Armc3, Galnt2l, Osbpl10, Igf1r, Dnah10, Sox5, Zfp78, Luc7l2, Nub1,
Foxk1, Zfp595, Ncor2, Tbcd, Zfp560, Epm2a, Bcr, Sorbs2, Foxj3, Exoc6, Myo1d, Ascl2, Ipcef1, Acvr2b, Arhgap39, Aif1l, Sorcs1, Bhlhe40, Elfn1, Sectm1a, Hecw2, Tex10, Prkar1b, Gabbr2, Vps13d,
Nat3, Cacna1a, Rbpj, Tmprss5, Erich1, Rtn4r, Tiam1, Trim33, Cop1, Zfp248, Adcy3, Elp3, Rab10, Papss1, Agap1, Qtman, Epb41l2, Gas7, Mkln1, Slc39a11, Txnrd1, Zfp94, Rmnd5a, Msi2, Mtrex,
Evx2, Zbtb35, Wdr27, Kif26b, Galntl6, Hspg2, Cdk6, Acyp2, Cbx8, Efcab6, Cdh4, Mtr, Gpr143, Fggy, Plekha5, Qtgal, Runx1, Eif4e3, Tbx1, Cfap74, Pcnx2, Itpr1, Slain1, Pou2f1, Nat1,
B4galnt4, Zfp263, Adam12, Zfp46, Sbf2, St8sia6, Xrra1, Foxn2, Mcc

Transcription factor: Setdb1 (SET domain, bifurcated 1)
